GO term: postsynaptic neurotransmitter receptor internalization
Species: Homo sapiens
Database: Gene Ontology annotations
Description: A receptor-mediated endocytosis process that results in the internalization of a neurotransmitter receptor from the postsynaptic membrane endocytic zone into an endocytic vesicle.
Identifier: GO:0098884
Synonyms: postsynaptic neurotransmitter receptor endocytosis
Parent terms: is a vesicle-mediated transport in synapse; is a regulation of postsynaptic membrane neurotransmitter receptor levels; is a neurotransmitter receptor internalization; is a postsynaptic endocytosis
Aspect: biological process
Evidence codes: IBA biological aspect of ancestor; IEA electronic annotation; NAS non-traceable author statement

Genes annotated directly (9):
- AP2A1 (adaptor related protein complex 2 subunit alpha 1): involved in, NAS PMID:31671891
- AP2A2 (adaptor related protein complex 2 subunit alpha 2): involved in, NAS PMID:31671891
- AP2B1 (adaptor related protein complex 2 subunit beta 1): involved in, NAS PMID:31671891; IEA
- AP2M1 (adaptor related protein complex 2 subunit mu 1): involved in, NAS PMID:31671891; IBA; IEA
- AP2S1 (adaptor related protein complex 2 subunit sigma 1): involved in, NAS PMID:31671891
- AP3M1 (adaptor related protein complex 3 subunit mu 1): involved in, IBA; IEA
- CALY (calcyon neuron specific vesicular protein): involved in, IEA
- EPS15 (epidermal growth factor receptor pathway substrate 15): involved in, IEA
- MYO6 (myosin VI): involved in, IEA

Complexes and other annotated entities (2):
- AP-2 Adaptor complex, alpha1 variant: involved in, NAS PMID:31671891
- AP-2 Adaptor complex, alpha2 variant: involved in, NAS PMID:31671891
